# membrane (GO:0016020)

Organism: Sus scrofa
Source: miEAA, GO Annotations indirect mature

microRNAs (2):
- ssc-let-7e
- ssc-miR-125b
